Structure: IL1DL
Species: Caenorhabditis elegans
Database: WormBase anatomy annotations
Description: Inner labial neuron
Identifier: WBbt:0004738
Parent terms: is a IL1 neuron; is a head neuron; part of IL sensillum dorsal left; part of anterior ganglion (post)

Genes expressed here (50):
- nlp-11 (Neuropeptide-like peptide 11): WBPaper00004975
- trpa-1 (Ion transport domain-containing protein;Transient receptor potential cation channel subfamily A member 1 homolog): WBPaper00029313
- egl-4 (cGMP-dependent protein kinase;cGMP-dependent protein kinase egl-4): WBPaper00005621
- lin-41 (Protein lin-41): WBPaper00061922
- trp-4 (Ion transport domain-containing protein): WBPaper00060815 | enriched, WBPaper00061340
- nlp-41 (Neuropeptide-Like Protein): enriched, WBPaper00061651; WBPaper00065841
- daf-1 (Cell surface receptor daf-1): WBPaper00004282
- D2007.2 (MSP domain-containing protein;Major sperm protein): enriched, WBPaper00061340; WBPaper00061651
- agr-1 (Agrin): WBPaper00030960 | enriched, WBPaper00061340; WBPaper00061651; WBPaper00065841
- sax-7 (Fibronectin type-III domain-containing protein;Neuroglian): uncertain
- top-1 (DNA topoisomerase 1): WBPaper00040927
- flp-3 (TPLGTMRF-amide): WBPaper00003889; WBPaper00024197; WBPaper00060815; 2 more | enriched, WBPaper00061340; WBPaper00061651; WBPaper00065841
- Y105C5B.17 (SCP domain-containing protein): enriched, WBPaper00061651; WBPaper00065841
- ceh-43 (Homeobox domain-containing protein;Homeobox protein ceh-43): WBPaper00060123 | enriched, WBPaper00065841
- inx-12 (Innexin-12): WBPaper00034741
- oig-1 (Immunoglobulin domain-containing protein oig-1): enriched, WBPaper00065841 | uncertain
- deg-1 (Degenerin deg-1): WBPaper00002711 | enriched, WBPaper00061340; WBPaper00065841
- elp-1 (Echinoderm microtubule-associated protein-like elp-1;HELP domain-containing protein): WBPaper00032363
- unc-47 (Vesicular GABA transporter): uncertain, WBPaper00050266
- deg-3 (Acetylcholine receptor subunit alpha-type deg-3): WBPaper00002167
- zfh-2 (Zinc Finger and Homeobox;Zinc finger homeobox protein 4;Zinc finger protein): WBPaper00060123 | enriched, WBPaper00061340; WBPaper00065841
- unc-7 (Innexin;Innexin unc-7): WBPaper00034741
- ttll-11 (Tubulin polyglutamylase ttll-11): WBPaper00053343
- sox-2 (HMG box domain-containing protein;Transcription factor sox-2): WBPaper00047042; WBPaper00048517 | enriched, WBPaper00061340; WBPaper00065841
- eat-4 (Major facilitator superfamily (MFS) profile domain-containing protein;putative vesicular glutamate transporter eat-4): WBPaper00044482; WBPaper00060815; WBPaper00064848 | enriched, WBPaper00061340; WBPaper00065841
- ref-2 (Zinc finger transcription factor ref-2): WBPaper00053165 | enriched, WBPaper00061340; WBPaper00065841
- che-2 (WD_REPEATS_REGION domain-containing protein): WBPaper00003761 | enriched, WBPaper00061340
- mapk-15 (Mitogen-activated protein kinase 15): WBPaper00051560 | enriched, WBPaper00061340; WBPaper00065841
- ceh-48 (One cut domain family member): WBPaper00060123 | enriched, WBPaper00061340
- egl-43 (Zinc finger protein egl-43): WBPaper00003422
- eat-20 (Abnormal pharyngeal pumping eat-20): WBPaper00003907
- unc-9 (Innexin;Innexin unc-9): WBPaper00034741
- ceh-32 (Homeobox protein ceh-32): WBPaper00060123 | enriched, WBPaper00061340; WBPaper00061651; WBPaper00065841
- tcl-2 (T-cell defective protein 2): WBPaper00005832
- srab-12 (Serpentine Receptor, class AB (class A-like)): WBPaper00024667 | enriched, WBPaper00065841
- pnc-1 (nicotinamidase): WBPaper00045161
- tpan-1 (Antitoxin): enriched, WBPaper00061340; WBPaper00061651
- acc-2 (Acetylcholine-gated chloride channel subunit acc-2): WBPaper00060815
- exc-7 (RRM domain-containing protein): WBPaper00058767 | enriched, WBPaper00061340
- arrd-4 (Arrestin C-terminal-like domain-containing protein): WBPaper00060815
- lgc-55 (Ligand-Gated ion Channel): WBPaper00033406 | enriched, WBPaper00065841
- osm-6 (Intraflagellar transport protein 52 C-terminal domain-containing protein): WBPaper00002980 | enriched, WBPaper00061340; WBPaper00065841
- aqp-6 (Aquaporin): WBPaper00029039 | enriched, WBPaper00061340; WBPaper00065841
- glna-3 (Putative glutaminase 3): enriched, WBPaper00061340; WBPaper00061651
- nfyb-1 (Nuclear transcription factor Y subunit nfyb-1): WBPaper00064848
- nlp-6 (Neuropeptide-Like Protein): WBPaper00004975 | enriched, WBPaper00061340
- unc-8 (Degenerin unc-8): WBPaper00064848 | enriched, WBPaper00061340; WBPaper00065841
- nfya-1 (Nuclear transcription factor Y subunit nfya-1): WBPaper00064848
- lys-1 (Lysozyme-like protein 1): WBPaper00005382
- nmgp-1 (Neuronal Membrane GlycoProtein): WBPaper00062210

Genes expressed here: WBPaper00060123 (12):
- ceh-100 (Homeobox domain-containing protein)
- ceh-18 (Homeobox protein ceh-18;POU domain protein)
- ceh-21 (Homeobox protein ceh-21)
- ceh-30 (Homeobox protein ceh-30)
- ceh-38 (Homeobox protein ceh-38;One cut domain family member)
- ceh-39 (Homeobox protein ceh-39)
- ceh-41 (Homeobox domain-containing protein)
- ceh-44 (Homeobox protein cut-like ceh-44)
- ceh-58 (Homeobox domain-containing protein)
- ceh-74 (Homeobox domain-containing protein)
- ceh-82 (Homeobox domain-containing protein)
- ceh-88 (Homeobox domain-containing protein)

Genes expressed here: enriched, WBPaper00061340 (194):
acr-12, alr-1, aqp-12, arl-13, arl-3, B0222.15, B0302.5, B0563.6, bbln-1, bbs-1, C02B10.3, C04A11.1, C04B4.4, C05E11.3, C08G9.1, C25B8.8, C31H5.5, C33A12.3, C33A12.4, C35E7.4, C43H6.6, C44B11.6, cah-2, cah-6, calf-1,
casy-1, ccep-290, cdh-9, cert-1, cest-26, cfh-1, cfz-2, che-13, cla-1, clc-31, clc-6, cle-1, cls-1, cpx-1, D2096.6, daf-10, daf-19, dhhc-11, dhrr-1, drn-1, dsl-1, dyf-5, dylt-2, egl-21, egl-47,
ehs-1, elt-6, F01E11.3, F13E6.2, F15G9.5, F19G12.11, F22B7.9, F22F4.5, F32B5.1, F32H2.7, F35A5.8, F41E7.9, F47G4.5, F48E3.9, F49C5.7, F49E12.8, F53G12.4, F54E4.3, F55E10.5, F55G1.15, F57B7.2, F59B10.2, F59F3.6, F59G1.4, fbxb-69,
frm-8, gar-2, gasr-8, gcy-28, glb-14, glb-20, grd-12, H03A11.2, hil-7, his-35, hot-6, hsp-16.2, hsp-16.41, hsp-16.48, igcm-4, jbts-14, K01D12.7, K05B2.2, K07C11.10, K08F8.7, K11H12.7, klp-6, kmo-2, lec-3, lfi-1,
lin-2, lin-5, lntl-1, lron-3, magu-3, marc-5, mfb-1, mfsd-6, mks-1, mks-2, mks-5, mksr-1, mksr-2, msi-1, nhr-15, nhr-154, nhr-194, nhr-213, nphp-1, npr-29, npr-33, nssp-35, nssp-60, nssp-84, nstp-10,
pfut-1, pghm-1, picc-1, prp-6, ptp-3, R01H2.8, R07E5.17, R09A8.5, R10E11.5, R11G1.1, rab-3, ric-19, rig-5, sbt-1, sdz-24, slc-17.1, snt-1, spp-2, srp-6, sue-1, syd-1, T02G5.3, T03G11.10, T10B5.4, T14B4.8,
T19C3.3, T19D12.6, T22E5.6, T23F2.3, T28D6.4, tba-6, tbc-7, tbcb-1, tctn-1, tent-5, tmem-138, tmem-17, tmem-218, tmem-231, tppp-1, ttr-3, twk-13, twk-17, ugt-50, unc-1, unc-41, unc-53, vhp-1, W01D2.3, W05H12.1,
xbx-1, xbx-4, Y102A11A.9, Y17D7B.10, Y17G7B.22, Y53F4B.62, Y54E10BL.3, Y54G2A.26, Y57G11B.6, Y71G12B.31, Y97E10C.1, ZC132.11, ZC443.2, ZC581.9, ZK287.1, ZK721.3, ZK757.2, ZK813.5, zmp-5

Genes expressed here: enriched, WBPaper00061340; WBPaper00065841 (61):
acc-3, amt-3, bbs-2, bbs-4, bbs-5, bbs-8, bbs-9, C09D4.1, C14A11.5, C27A2.8, C54H2.4, che-11, che-12, che-3, dhs-17, dyf-1, dyf-11, dyf-13, dyf-2, dyf-3, dyf-6, egl-18, ets-5, F09B12.5, F31A3.5,
F49E10.4, F57B1.5, F58H1.5, ift-139, ift-20, ift-74, ift-81, ifta-1, ifta-2, lag-2, lgc-20, lgc-57, lgc-58, lhpp-1, maph-9, mec-9, mks-3, mks-6, nphp-2, nphp-4, nssp-7, osm-1, osm-12, osm-5, osta-1,
rab-28, set-11, sqr-1, sup-12, tmem-107, unc-58, wdr-60, Y57E12AR.1, ZC13.2, ZK1067.4, ZK1320.13

Genes expressed here: enriched, WBPaper00061340; WBPaper00061651; WBPaper00065841 (23):
twk-9, klp-13, dyf-18, twk-18, tbb-4, B0393.7, D1081.6, nssp-4, che-10, T05C12.11, spe-46, Y97E10AL.1, zchc-1A, C45G9.11, F35D11.1, tba-9, C01G5.25, F36H9.7, AH9.6, C52G5.3, twnk-1, F58H7.1, nssp-72

Genes expressed here: enriched, WBPaper00061651 (8):
- flp-24 (VPSAGDMMVRF-amide)
- nssp-44 (Neuropeptide-Like Protein)
- F56C4.1 (uncharacterized protein)
- ser-7 (G-protein coupled receptors family 1 profile domain-containing protein)
- pgal-1 (putative peptidyl-alpha-hydroxyglycine alpha-amidating lyase pgal-1)
- K04C2.3 (Nucleoporin;Nucleoporin NUP35)
- secs-1 (O-phosphoseryl-tRNA(Sec) selenium transferase)
- nlp-101 (Neuropeptide-Like Protein)

Genes expressed here: enriched, WBPaper00065841 (98):
lgc-10 maf-1 F54F12.2 srr-6 Y55F3BR.6 del-3 talp-3 egl-6 F57F5.3 daf-7 C06C3.4 C33B4.4 vab-1 T28A11.16 W08A12.3 R10H10.4 kal-1 nhr-186 Y66A7A.7 Y71H2AL.2 srh-182 txt-12 ptp-8 nspf-3 C09B8.8
clh-1 mec-8 lgc-19 dmsr-2 F02A9.7 lon-2 K06H7.1 K09E4.4 fkh-8 ser-6 H09F14.1 F56F3.7 srsx-19 nssp-39 avr-15 kcc-2 C04E6.7 mca-2 Y40C5A.4 dpy-19 pbo-1 C52D10.10 Y73B6BL.270 lgc-46 sol-1
kin-32 lgc-9 hhat-2 dhs-26 M03E7.1 Y11D7A.8 C18G1.1 T07D4.2 cpna-1 F11C7.6 C50C3.5 F45H10.5 T25B9.3 egl-36 ckb-2 F43H9.3 F47F2.3 cyp-23A1 dop-5 glt-4 nlp-68 dmsr-6 F02C12.2 plx-2 cat-6
nssp-50 ZK616.1 nssp-46 C45G9.8 ncx-4 fbxc-41 nssp-51 Y64G10A.7 F56A11.4 mgl-2 mgl-1 cam-1 Y113G7B.11 C06C3.3 R05G6.1 F02A9.1 T07F12.1 dop-3 C45G9.12 clec-89 F43H9.4 F22B7.1 nep-21
